Gene list: mir511
Organism: Homo sapiens
Source: Harmonizome dataset GeneRIF Biological Term Annotations
Set type: biological term
Association: gene-biological term associations from literature-supported statements describing functions of genes
Measurement: association by literature curation
microRNA 511. microRNAs (miRNAs) are short (20-24 nt) non-coding RNAs that are involved in post-transcriptional regulation of gene expression in multicellular organisms by affecting both the stability and translation of mRNAs. miRNAs are transcribed by RNA polymerase II as part of capped and polyadenylated primary transcripts (pri-miRNAs) that can be either protein-coding or non-coding. The primary transcript is cleaved by the Drosha ribonuclease III enzyme to produce an approximately 70-nt stem-loop precursor miRNA (pre-miRNA), which is further cleaved by the cytoplasmic Dicer ribonuclease to generate the mature miRNA and antisense miRNA star (miRNA*) products. The mature miRNA is incorporated into a RNA-induced silencing complex (RISC), which recognizes target mRNAs through imperfect base pairing with the miRNA and most commonly results in translational inhibition or destabilization of the target mRNA. The RefSeq represents the predicted microRNA stem-loop. [provided by RefSeq, Sep 2009] (NCBI Entrez Gene Database, 574445)

Genes (5):
- BAX (BCL2 associated X, apoptosis regulator)
- MIR1297 (microRNA 1297)
- MIR511 (microRNA 511)
- TLR4 (toll like receptor 4)
- TRIB2 (tribbles pseudokinase 2)
